Organism: Homo sapiens
Source: Harmonizome dataset GeneRIF Biological Term Annotations
Set type: biological term
Association: gene-biological term associations from literature-supported statements describing functions of genes
Measurement: association by literature curation

Genes (8):
CCL20, CCL27, CXCL8, FLG, IL10, IL1A, IL1B, TNF

Set: irritant
